structural constituent of nuclear pore
Schizosaccharomyces pombe, Gene Ontology annotations

The action of a molecule that contributes to the structural integrity of the nuclear pore complex, a protein-lined channel in the nuclear envelope that allows the transfer of macromolecules.

Identifier: GO:0017056
Synonyms: nucleocytoplasmic transporter activity
Parent terms: is a structural molecule activity
Aspect: molecular function
Evidence codes: EXP inferred from experiment; IBA biological aspect of ancestor; IEA electronic annotation; TAS traceable author statement

Genes annotated directly (4):
- alm1 (nucleoporin Alm1): enables, EXP PMID:28974540; IBA
- nup82 (linker nucleoporin Nup82): enables, IEA
- pom152 (nucleoporin, transmembrane ring glycoprotein subunit Pom152): enables, IEA
- rsm1 (zinc finger C3HC-type containing RNA export factor Rsm1): enables, TAS PMID:36271106

Genes annotated directly: enables, IEA; IBA (11):
- npp106 (nucleoporin Npp106)
- nsp1 (nucleoporin Nsp1)
- nup107 (nucleoporin Nup107)
- nup131 (nucleoporin, WD repeat Nup131)
- nup132 (nucleoporin, WD repeat Nup132)
- nup155 (nucleoporin, WD repeat Nup155)
- nup184 (nucleoporin Nup184)
- nup189 (nucleoporin Nup98 and Nup96)
- nup45 (FG-nucleoporin Nup45)
- nup60 (nucleoporin Nup60)
- nup97 (nuclear pore complex component nup97)

Genes annotated directly: enables, IBA (8):
nup120, nup124, nup146, nup186, nup211, nup40, nup44, nup85
